Organism: Mus musculus
Source: miEAA, TransmiR Transcription factors precursor

microRNAs (1):
mmu-mir-21a

microRNA set: Akt1
